Organism: Drosophila melanogaster
Source: FlyBase phenotype annotations (phenotypic class, or the anatomical structure affected)

Genes whose perturbation gives this phenotype (4):
- tup (tailup): tup<ex4> (ectopic) PMID:22949613
- nau (nautilus): nau<188> PMID:22200594; nau<188> (embryonic stage) PMID:18003742
- kn (knot): kn<col85-GAL4> PMID:22200594; kn<col-1> PMID:22949613; kn<col-1> PMID:22200594; 1 more
- Poxm (Pox meso): Poxm<R361> PMID:17942482

Further genes annotated to more specific terms (5):
ab, numb, spdo, rho, insc

Phenotype: muscle cell of A1-7 dorsal acute muscle 3
Any muscle cell (FBbt:00005074) that is part of some A1-7 dorsal acute muscle 3 (FBbt:00058423).
Identifier: FBbt:00000593
Synonyms: A1-7 DA3 cell; A1-7 dio1 cell; muscle cell of A1-7 dorsal internal oblique 1
Parent terms: is a A1-7 dorsal acute muscle cell; is a muscle cell of dorsal acute muscle 3; part of A1-7 dorsal acute muscle 3
Child terms with annotated genes: muscle cell of abdominal 1 dorsal acute muscle 3 (5); muscle cell of abdominal 2 dorsal acute muscle 3 (6); muscle cell of abdominal 3 dorsal acute muscle 3 (6); muscle cell of abdominal 4 dorsal acute muscle 3 (6); muscle cell of abdominal 5 dorsal acute muscle 3 (6); muscle cell of abdominal 6 dorsal acute muscle 3 (6); muscle cell of abdominal 7 dorsal acute muscle 3 (6)
